# Tmem248

Organism: Mus musculus
Source: miEAA, miRTarBase mature

microRNAs (3):
mmu-miR-340-5p mmu-miR-136-5p mmu-miR-9-5p
